Organism: Homo sapiens
Source: ChEA3 tissue library, lymphatic
Content: genes co-expressed with the factor in samples of this tissue

Co-expressed genes (300):
THBD, KLF4, TAMALIN, SOCS3, NFIL3, TRIB1, CSRNP1, APOLD1, ID4, EMP1, C1QTNF1, MT1M, CRYAB, ADAMTS1, CCDC3, HSPB8, RND3, GADD45B, CHSY1, CCN3, NR4A1, CFD, TNXB, PDLIM3, SORBS1,
INMT, EGR1, DOK5, C11orf96, SOD3, PLPP3, RP11-309L24.6, ACKR3, RASL12, DPT, SERTAD1, PRELP, LHFPL6, ATP1A2, MGP, MT1A, ZFAND5, DLC1, ITPKC, CASKIN2, NEXN, FILIP1L, SCARA5, ATF3, CRTAP,
AQP1, ECM2, SPARCL1, RERG, CSDC2, DEPP1, MXRA8, CPXM2, AOC3, ANGPTL1, GATA6, PHYHIP, GASK1A, LMX1A, MEDAG, MYLK, CXCL2, HSPB7, CPE, PI15, RIPPLY2, MYOC, PLAC9, TPM2, CEBPD,
FSTL3, TMEM47, CASQ2, RP11-481H12.1, TGFB3, CDC37L1, MFAP4, CNN1, TENT5B, EDIL3, DSTN, GLT8D2, JUNB, SLC1A7, TNFRSF10D, MSRB3, SELP, SFRP1, OMD, CLEC3B, SMOC2, MYOCD, OSBPL1A, HSPB3, TMOD1,
IGFBP6, DAB1, JPH2, KCNS2, FERMT2, MFAP5, GSN, FOSL2, DES, CFL2, PLN, PDZRN3, SYNDIG1, OSR2, SBDS, ITIH5, CPED1, PALM, PODN, MAOB, HOXC12, FBLN7, FZD7, MXRA7, AGTR1,
PCOLCE2, PALLD, SLC25A25, TUBAL3, HAPLN2, DNAJB5, IRAG1, RBM24, RCAN1, FMOD, HMGCLL1, APCDD1, THBS4, CCN5, ANGPTL2, ADRA2C, ITGA8, HPSE2, MYC, HIGD1AP11, ACKR1, CRLF1, ADAM33, ACTA2, NTRK3,
CSRP1, TNMD, RBPMS, CCN1, SGCA, ACTG2, SPEG, LEFTY2, MLF1, KCNK7, SLC19A2, COPZ2, OGN, MMP28, CAP2, LMOD1, PI16, ALKAL2, SGCE, ITGA7, FXYD1, IL6, RRAD, PDZRN4, DTNA,
SBSPON, HBEGF, BCL2L2, RXRG, PCDHB4, PRKAA2, FHL1, SLIT3, TPM1, KANK2, PPP1R14A, CXCL14, LGALSL, TEAD3, NDN, HRCT1, BMERB1, NPAS4, KCNMB1, DBNDD2, GAS6, FAM180B, NR4A3, SMARCD3, TPPP3,
RAMP2, SELENOW, CDKN1A, RPE65, TMEM35A, AC108448.2, C1QTNF2, PPP1R12B, PHLDB2, NBL1, PARM1, RAPGEF4, MAMDC2, C1QTNF7, NRN1, ROBO3, MYLKP1, PMP22, CYBRD1, SLMAP, ADCY5, PNCK, ZFP36, FSTL1, PDK4,
PPP1R1A, DCN, TCEAL4, FBLN2, OXGR1, SH3BGR, DNAJC18, ANKRD29, TSPAN7, GDF10, TIMP4, DCAF12L2, PLA2G5, ANGPTL5, CNKSR3, MYH11, CHRDL1, USP53, KLF11, PXDC1, NXPH3, HTR2A, EFEMP2, PLA2G4A, TCEAL1,
FHL2, EBF2, SYNM, MT1JP, HSPB2, NTN1, C2CD4B, LRRC70, TNS2, SLC26A10P, PLCXD3, GSTM5, PDGFC, CRISPLD2, ITGB4, RPL9P31, FBLN1, RAMP3, TCEAL3, PAMR1, AC013461.1, SMTN, CTSK, RAB9B, NFIA,
PROS1, CXCL12, SLC25A1P1, DOC2B, ABCA8, ZCCHC14, GAS1, HLF, FHL5, XG, LCN6, FILIP1, GABRG1, IL33, RNF180, SCN3B, WNT11, ANO1, CPQ, CSGALNACT1, SCN4B, SMIM10, CLIC2, HTR7, HEY2

Transcription factor: KLF9 (KLF transcription factor 9)
